Relations of Homo sapiens FBXL14 in MSigDB transcription factor motif sets, through Pathway Commons

FBXL14 has its expression controlled by AR; CEBPA; CEBPB; ETS2; GTF3A; HAND1; LEF1; MYB; SP1.